Organism: Homo sapiens
Source: Probes & Drugs

Targets (6):
- RARA (retinoic acid receptor alpha): cellular pActivity 8.4
- RARB (retinoic acid receptor beta): cellular pActivity 5.68
- RARG (retinoic acid receptor gamma): cellular pActivity 5.79
- RXRA (retinoid X receptor alpha): biochemical pActivity 6.71; cellular pActivity 6.48
- RXRB (retinoid X receptor beta): biochemical pActivity 6.58; cellular pActivity 6.67
- RXRG (retinoid X receptor gamma): biochemical pActivity 6.22; cellular pActivity 6.61

Compound: LG-100064
